Organism: Aspergillus nidulans FGSC A4
Source: Gene Ontology annotations
Aspect: biological process
Evidence codes: IEA electronic annotation

Genes annotated directly (2):
- ANIA_05656 (MFS transporter): involved in, IEA
- ANIA_08864 (putative P-type ATPase): involved in, IEA

Further genes annotated to more specific terms (4):
ANIA_07373 ANIA_08993 ANIA_02598 ANIA_00418

GO term: polyamine transmembrane transport
The process in which a polyamine macromolecule is transported across a membrane.
Identifier: GO:1902047
Parent terms: is a polyamine transport; is a transmembrane transport
Child terms with annotated genes: spermine transmembrane transport (1); spermidine transmembrane transport (4)
